Structure: germ line (part 1 of 5)
Species: Caenorhabditis elegans
Database: WormBase anatomy annotations
Description: cell line which early in development becomes differentiated from the remaining somatic cell line, and alone has the potential to undergo meiosis and form gametes.
Identifier: WBbt:0005784
Parent terms: is a Cell; is a Tissue; part of reproductive system
Child terms with annotated genes: germ cell (2755); germline precursor cell (1931)
Further genes annotated only to more specific terms: 1044

Genes expressed here (538):
- puf-5: WBPaper00027758; WBPaper00029045; WBPaper00065569 | enriched, WBPaper00044760; WBPaper00051039; WBPaper00061340
- endu-2: WBPaper00061106
- rbm-3.1 (RRM domain-containing protein): enriched, WBPaper00051039; WBPaper00061340; WBPaper00061651; 1 more
- F26G5.1: WBPaper00027758 | enriched, WBPaper00044760; WBPaper00051039
- cnb-1: partial, WBPaper00024454
- such-1 (Suppressor of spindle checkpoint defect 1): WBPaper00037671 | enriched, WBPaper00051039
- rpl-11.1: WBPaper00024924 | enriched, WBPaper00051039; WBPaper00061340; WBPaper00061651; 1 more
- lin-15B: WBPaper00053321 | enriched, WBPaper00051039
- ssb-1: enriched, WBPaper00044760; WBPaper00051039; WBPaper00061651; 1 more
- set-2: WBPaper00005020; WBPaper00049723; WBPaper00054298 | enriched, WBPaper00044760; WBPaper00051039; WBPaper00065841
- pitr-1: WBPaper00049853 | enriched, WBPaper00044760; WBPaper00051039
- sec-61.G: WBPaper00002519
- sax-7: WBPaper00004840 | enriched, WBPaper00051039
- cec-1: WBPaper00055193
- sup-26: WBPaper00050903 | enriched, WBPaper00028451; WBPaper00051039
- trr-1: WBPaper00013412 | enriched, WBPaper00028451; WBPaper00044760; WBPaper00051039
- csp-2: WBPaper00034682; WBPaper00042142
- rde-12: WBPaper00045089; WBPaper00045090 | enriched, WBPaper00051039
- drp-1: WBPaper00048473 | enriched, WBPaper00051039
- klp-18: WBPaper00006197 | enriched, WBPaper00028451; WBPaper00044760; WBPaper00051039
- mog-3: WBPaper00036278 | enriched, WBPaper00044760; WBPaper00051039
- nmy-2: WBPaper00025229 | enriched, WBPaper00044760; WBPaper00051039 | partial, WBPaper00041936
- tofu-2: WBPaper00056900 | enriched, WBPaper00044760; WBPaper00051039; WBPaper00061340
- ceh-39: WBPaper00030931 | enriched, WBPaper00051039
- nfyb-1 (Nuclear transcription factor Y subunit nfyb-1): WBPaper00060006 | enriched, WBPaper00051039
- Y75B12B.1: WBPaper00065569 | enriched, WBPaper00051039
- cdk-11.1: WBPaper00054706 | enriched, WBPaper00051039
- prg-2: WBPaper00031962 | enriched, WBPaper00044760; WBPaper00051039; WBPaper00061340
- cdk-9: WBPaper00044000 | enriched, WBPaper00051039
- pcn-1: enriched, WBPaper00048644; WBPaper00051039; WBPaper00061651; 1 more | partial, WBPaper00054584
- vrk-1: WBPaper00049173 | enriched, WBPaper00044760; WBPaper00051039; WBPaper00065841
- met-1: WBPaper00054298 | enriched, WBPaper00044760; WBPaper00051039
- meg-1: WBPaper00031440 | enriched, WBPaper00051039; WBPaper00061340
- ced-7: WBPaper00003091 | enriched, WBPaper00051039
- mes-2: WBPaper00003144; WBPaper00054298 | enriched, WBPaper00044760; WBPaper00051039
- iffb-1 (Eukaryotic translation initiation factor 5B): WBPaper00028443 | enriched, WBPaper00028451; WBPaper00051039
- rpl-7 (Large ribosomal subunit protein uL30): WBPaper00065569 | enriched, WBPaper00051039; WBPaper00061651
- atp-2: enriched, WBPaper00048644; WBPaper00061651
- tra-2: WBPaper00001824 | enriched, WBPaper00051039
- wdr-46: WBPaper00040627 | enriched, WBPaper00051039
- mesp-1: WBPaper00027758; WBPaper00065569 | enriched, WBPaper00044760; WBPaper00051039
- set-31: WBPaper00054298 | enriched, WBPaper00044760; WBPaper00051039
- mig-39: WBPaper00046150
- snu-13: enriched, WBPaper00044760; WBPaper00051039; WBPaper00061651; 1 more
- syp-2: WBPaper00041419 | enriched, WBPaper00028451; WBPaper00044760; WBPaper00051039
- T05H10.1: WBPaper00041782 | enriched, WBPaper00051039
- T05F1.2: WBPaper00027758 | enriched, WBPaper00051039; WBPaper00061340
- cul-2: WBPaper00003829 | enriched, WBPaper00051039
- smc-5: WBPaper00036709 | enriched, WBPaper00044760; WBPaper00051039; WBPaper00065841
- C17E7.4: WBPaper00027758 | enriched, WBPaper00044760; WBPaper00051039
- nrde-2 (Nuclear exosome regulator NRDE2): WBPaper00060530 | enriched, WBPaper00051039
- frk-1: WBPaper00026609
- pha-2: WBPaper00041419
- his-24 (Histone 24): WBPaper00004630
- etr-1: WBPaper00051419 | enriched, WBPaper00051039
- C01G8.1 (uncharacterized protein): WBPaper00027758 | enriched, WBPaper00044760; WBPaper00051039; WBPaper00061340
- plp-1: WBPaper00060526 | enriched, WBPaper00051039
- csp-1: WBPaper00042142
- set-12: WBPaper00054298
- T19H12.2: WBPaper00027758 | enriched, WBPaper00028451; WBPaper00051039; WBPaper00061340; 2 more
- math-33: WBPaper00041782 | enriched, WBPaper00051039
- gei-14: enriched, WBPaper00044760; WBPaper00051039; WBPaper00061340; 1 more
- fem-3: WBPaper00038448 | enriched, WBPaper00044760; WBPaper00051039
- K08D12.3: enriched, WBPaper00028451; WBPaper00044760; WBPaper00051039; 1 more
- morc-1: WBPaper00051265 | enriched, WBPaper00051039 | partial, WBPaper00051265
- oef-1: WBPaper00041419 | enriched, WBPaper00044760; WBPaper00051039; WBPaper00061340; 1 more
- F57A10.2 (Major sperm protein): WBPaper00027758 | enriched, WBPaper00044760
- pos-1: WBPaper00027758; WBPaper00065569 | enriched, WBPaper00044760; WBPaper00051039; WBPaper00061340
- rpa-1: WBPaper00003859 | enriched, WBPaper00044760; WBPaper00051039
- ego-1: WBPaper00004137; WBPaper00025208; WBPaper00035270 | enriched, WBPaper00044760; WBPaper00051039; WBPaper00061340
- sacy-1: WBPaper00041364; WBPaper00049554; WBPaper00059334 | enriched, WBPaper00028451; WBPaper00051039
- tdpt-1: WBPaper00062597 | enriched, WBPaper00051039
- ife-2: WBPaper00036364
- pgl-2: WBPaper00024251 | enriched, WBPaper00044760; WBPaper00051039
- emb-4: WBPaper00052884 | enriched, WBPaper00051039
- mcm-7: enriched, WBPaper00028451; WBPaper00044760; WBPaper00051039; 1 more
- sut-2: WBPaper00027758; WBPaper00032979 | enriched, WBPaper00051039
- asb-1: WBPaper00028999 | enriched, WBPaper00044760; WBPaper00051039; WBPaper00061651
- larp-1 (La-related protein 1): WBPaper00031914 | enriched, WBPaper00051039
- Y56A3A.22: WBPaper00061045 | enriched, WBPaper00051039
- F53F4.11: enriched, WBPaper00028451; WBPaper00051039; WBPaper00061651; 1 more
- dpy-28: WBPaper00031432 | enriched, WBPaper00028451; WBPaper00051039
- mtr-4: WBPaper00060530 | enriched, WBPaper00051039
- ctps-1: WBPaper00059294
- hpo-32: enriched, WBPaper00044760; WBPaper00051039; WBPaper00061340; 1 more
- gad-1: WBPaper00003128; WBPaper00058869 | enriched, WBPaper00051039
- cbd-1: WBPaper00059488 | enriched, WBPaper00044760; WBPaper00051039; WBPaper00061340; 1 more | partial, WBPaper00037715
- pfk-1.1: WBPaper00027758 | enriched, WBPaper00028451; WBPaper00051039
- rbx-1: WBPaper00006218; WBPaper00006387 | enriched, WBPaper00051039
- par-2: WBPaper00002581; WBPaper00006387 | enriched, WBPaper00044760; WBPaper00051039
- cdc-25.2: WBPaper00040884 | enriched, WBPaper00044760; WBPaper00051039
- prp-8: WBPaper00032287 | enriched, WBPaper00044760; WBPaper00051039
- gfi-3: WBPaper00037671 | enriched, WBPaper00051039
- enpl-1: WBPaper00060476 | enriched, WBPaper00051039
- cap-1 (F-actin-capping protein subunit alpha): WBPaper00065093 | enriched, WBPaper00051039
- spr-5: WBPaper00033101 | enriched, WBPaper00051039
- usp-14: WBPaper00049723 | enriched, WBPaper00028451; WBPaper00051039
- gla-3: WBPaper00028398; WBPaper00051310 | enriched, WBPaper00051039; WBPaper00061340
- unc-60 (Actin-depolymerizing factor 2): enriched, WBPaper00051039 | partial, WBPaper00005824
- dpy-23: WBPaper00042428
- msh-5: enriched, WBPaper00044760; WBPaper00051039; WBPaper00061340; 1 more
- set-26: WBPaper00054298 | enriched, WBPaper00028451; WBPaper00051039
- set-3: WBPaper00054298 | enriched, WBPaper00044760; WBPaper00051039
- scrm-1: WBPaper00029228 | enriched, WBPaper00051039
- dhc-1: WBPaper00050447 | enriched, WBPaper00028451; WBPaper00051039
- gld-1: WBPaper00002610 | enriched, WBPaper00051039; WBPaper00061340 | partial, WBPaper00065741
- tra-1: WBPaper00005055
- unc-85 (putative histone chaperone asf-1): WBPaper00031891; WBPaper00066721 | enriched, WBPaper00044760; WBPaper00051039
- mett-10: WBPaper00034719; WBPaper00035192 | enriched, WBPaper00051039
- pid-3: WBPaper00056833 | enriched, WBPaper00028451; WBPaper00051039
- imb-3: enriched, WBPaper00028451; WBPaper00044760; WBPaper00051039; 1 more
- gskl-2: WBPaper00064117
- uba-1 (E1 ubiquitin-activating enzyme): WBPaper00032030 | enriched, WBPaper00051039
- syp-5: WBPaper00059491; WBPaper00059492 | enriched, WBPaper00028451; WBPaper00051039; WBPaper00061340
- pie-1: WBPaper00002527; WBPaper00003175 | enriched, WBPaper00051039; WBPaper00061340
- parn-1: WBPaper00049279 | enriched, WBPaper00044760; WBPaper00051039
- mut-7: WBPaper00041208 | enriched, WBPaper00028451; WBPaper00051039
- wago-1: WBPaper00035262; WBPaper00065028 | enriched, WBPaper00044760; WBPaper00051039; WBPaper00061340; 1 more
- lea-1: WBPaper00062379 | enriched, WBPaper00051039
- rha-1: WBPaper00025077 | enriched, WBPaper00051039
- rfc-1: enriched, WBPaper00028451; WBPaper00044760; WBPaper00051039; 1 more
- ham-1: WBPaper00041419 | enriched, WBPaper00065841
- cri-3: enriched, WBPaper00028451; WBPaper00051039; WBPaper00061651; 1 more
- laf-1: WBPaper00033079 | enriched, WBPaper00051039
- hat-1: WBPaper00027758 | enriched, WBPaper00044760; WBPaper00051039
- rga-3: WBPaper00042325 | enriched, WBPaper00044760; WBPaper00051039; WBPaper00061340
- alg-2: WBPaper00065028 | enriched, WBPaper00028451; WBPaper00051039
- ccm-3 (Programmed cell death protein 10 homolog): WBPaper00046519 | enriched, WBPaper00051039
- rsr-2: enriched, WBPaper00051039 | partial, WBPaper00042477
- tlf-1 (TATA box-binding protein-like 1): WBPaper00004351 | enriched, WBPaper00044760; WBPaper00051039
- mex-1: WBPaper00027758 | enriched, WBPaper00051039 | partial, WBPaper00040262
- tfg-1: WBPaper00038310
- sth-1: WBPaper00025069
- mex-6: WBPaper00027758 | enriched, WBPaper00044760; WBPaper00051039; WBPaper00061340
- sup-46: enriched, WBPaper00028451; WBPaper00044760; WBPaper00048644; 1 more
- ubc-18: WBPaper00040262 | enriched, WBPaper00028451; WBPaper00044760; WBPaper00051039
- cdc-25.1 (M-phase inducer phosphatase cdc-25.1): WBPaper00005131; WBPaper00034637; WBPaper00035573; 1 more | enriched, WBPaper00044760; WBPaper00051039
- met-2: WBPaper00054298; WBPaper00056269 | enriched, WBPaper00044760; WBPaper00051039
- egg-4: WBPaper00027758 | enriched, WBPaper00051039; WBPaper00061340
- glh-1: WBPaper00041419; WBPaper00002611; WBPaper00030943 | enriched, WBPaper00051039; WBPaper00061340; WBPaper00061651; 1 more
- lip-1 (Dual specificity protein phosphatase lip-1): enriched, WBPaper00044760; WBPaper00051039 | partial, WBPaper00005425
- trcs-1 (Alpha/beta hydrolase fold-3 domain-containing protein): WBPaper00027758 | enriched, WBPaper00044760; WBPaper00051039; WBPaper00061340
- F40G12.11: WBPaper00027758 | enriched, WBPaper00044760; WBPaper00051039
- csp-3: WBPaper00042142
- rcq-5: WBPaper00006268 | enriched, WBPaper00051039
- unc-59: WBPaper00025229 | enriched, WBPaper00051039; WBPaper00065841
- skn-1: WBPaper00002044
- cye-1: WBPaper00005708 | enriched, WBPaper00044760; WBPaper00051039
- C07D8.6: WBPaper00027758 | enriched, WBPaper00028451
- hmg-4: WBPaper00055013 | enriched, WBPaper00028451; WBPaper00051039
- his-70: WBPaper00054191 | enriched, WBPaper00044760
- cdt-1: WBPaper00005912; WBPaper00027758 | enriched, WBPaper00051039
- erm-1: WBPaper00059887
- gck-2: WBPaper00055163 | enriched, WBPaper00051039
- cgh-1: WBPaper00004905; WBPaper00026628; WBPaper00026857 | enriched, WBPaper00044760; WBPaper00051039; WBPaper00061651
- vsra-1: WBPaper00065028 | enriched, WBPaper00028451; WBPaper00044760; WBPaper00051039; 1 more
- dlc-1: WBPaper00050447; WBPaper00055334 | enriched, WBPaper00051039; WBPaper00061651
- rplp-0: WBPaper00065569 | enriched, WBPaper00051039; WBPaper00061651
- him-18: WBPaper00035505 | enriched, WBPaper00051039
- gld-2: WBPaper00005437 | enriched, WBPaper00051039 | partial, WBPaper00005437; WBPaper00045796
- tba-8 (Tubulin alpha-8 chain): WBPaper00002319
- mdf-2: WBPaper00003830 | enriched, WBPaper00051039
- uev-1: WBPaper00040262 | enriched, WBPaper00051039
- syp-1: WBPaper00041419; WBPaper00005462 | enriched, WBPaper00044760; WBPaper00051039
- gon-4: WBPaper00004450 | enriched, WBPaper00044760; WBPaper00051039
- egg-1: WBPaper00026987 | enriched, WBPaper00044760; WBPaper00051039
- cdc-48.1: WBPaper00027630 | enriched, WBPaper00051039
- ccf-1: WBPaper00043886 | enriched, WBPaper00051039
- cpg-1: WBPaper00027758 | enriched, WBPaper00028451; WBPaper00044760; WBPaper00051039; 2 more
- rgr-1: WBPaper00005433 | enriched, WBPaper00051039
- plk-1: WBPaper00040348 | enriched, WBPaper00028451; WBPaper00044760; WBPaper00051039
- klp-19: WBPaper00024405; WBPaper00065569 | enriched, WBPaper00051039; WBPaper00065841
- elli-1: WBPaper00050743 | enriched, WBPaper00044760; WBPaper00051039
- rme-2: WBPaper00027758 | enriched, WBPaper00051039; WBPaper00061340
- rcat-1: WBPaper00041419 | enriched, WBPaper00044760; WBPaper00051039
- mep-1: WBPaper00005338 | enriched, WBPaper00028451; WBPaper00044760; WBPaper00051039
- cep-1: WBPaper00024954; WBPaper00031605; WBPaper00037717; 2 more | enriched, WBPaper00044760; WBPaper00051039 | partial, WBPaper00040167
- crh-1: WBPaper00050225
- aly-2: WBPaper00041419 | enriched, WBPaper00044760; WBPaper00051039
- set-4: WBPaper00054298 | enriched, WBPaper00044760; WBPaper00051039
- gid-1: enriched, WBPaper00051039 | partial, WBPaper00040262
- spe-44: WBPaper00041419; WBPaper00041071 | enriched, WBPaper00044760; WBPaper00051039
- eif-3.K: WBPaper00050195 | enriched, WBPaper00051039
- par-1: WBPaper00002189; WBPaper00056302 | enriched, WBPaper00051039
- pid-1: enriched, WBPaper00044760; WBPaper00051039; WBPaper00061340; 1 more
- gsp-4: WBPaper00040337 | enriched, WBPaper00028451; WBPaper00065841
- ani-2: WBPaper00025229 | enriched, WBPaper00044760; WBPaper00051039; WBPaper00061340; 1 more
- lev-11: WBPaper00004944 | enriched, WBPaper00028451; WBPaper00048644; WBPaper00051039
- daf-2: WBPaper00064632 | enriched, WBPaper00051039
- gsp-3: WBPaper00040337 | enriched, WBPaper00028451; WBPaper00065841
- ari-1.1 (E3 ubiquitin-protein ligase ari-1.1): WBPaper00027075 | enriched, WBPaper00051039
- mex-5 (Zinc finger protein mex-5): WBPaper00027758 | enriched, WBPaper00051039; WBPaper00061340; WBPaper00065841
- ubc-16: enriched, WBPaper00051039 | partial, WBPaper00040262
- alg-3: WBPaper00035890 | enriched, WBPaper00065841
- mel-26: WBPaper00030991 | enriched, WBPaper00051039
- hda-1: WBPaper00005214 | enriched, WBPaper00044760; WBPaper00051039
- pmk-1 (Mitogen-activated protein kinase pmk-1): WBPaper00048491
- cdk-11.2: WBPaper00054706 | enriched, WBPaper00051039
- syp-6: WBPaper00059491; WBPaper00059492 | enriched, WBPaper00044760; WBPaper00051039; WBPaper00061340
- klp-16: WBPaper00025098 | enriched, WBPaper00044760; WBPaper00051039; WBPaper00061340
- immt-2: enriched, WBPaper00028451; WBPaper00051039; WBPaper00061340; 1 more
- mes-6: WBPaper00003145 | enriched, WBPaper00051039
- ife-5: WBPaper00004940 | enriched, WBPaper00051039; WBPaper00061340
- plk-2: WBPaper00040348 | enriched, WBPaper00051039
- air-1 (Aurora kinase): enriched, WBPaper00028451; WBPaper00044760; WBPaper00051039; 1 more | partial, WBPaper00003325
- fbf-1: WBPaper00049573; WBPaper00002949; WBPaper00005265; 1 more | enriched, WBPaper00044760; WBPaper00051039; WBPaper00061340 | partial, WBPaper00024563; WBPaper00049573
- csr-1: WBPaper00035270; WBPaper00044616; WBPaper00061137; 1 more | enriched, WBPaper00044760; WBPaper00051039; WBPaper00061340
- F52B5.2: enriched, WBPaper00028451; WBPaper00044760; WBPaper00051039; 1 more
- ttr-50: enriched, WBPaper00028451; WBPaper00044760; WBPaper00051039; 1 more
- hsp-90 (Heat shock protein 90): WBPaper00006057 | enriched, WBPaper00051039
- F08F3.6: WBPaper00027758 | enriched, WBPaper00044760; WBPaper00051039; WBPaper00061340
- rei-1: WBPaper00048710 | enriched, WBPaper00044760; WBPaper00051039
- cgt-3: WBPaper00038174
- zfp-1: WBPaper00041863 | enriched, WBPaper00051039
- dkc-1: enriched, WBPaper00028451; WBPaper00044760; WBPaper00051039; 2 more
- nhr-114: WBPaper00042194
- apa-2: WBPaper00042428 | enriched, WBPaper00051039
- plin-1: WBPaper00027758 | enriched, WBPaper00028451
- ppm-1.G: enriched, WBPaper00028451; WBPaper00044760; WBPaper00051039; 1 more
- cwn-1: WBPaper00049723
- duxl-1: WBPaper00041419 | enriched, WBPaper00051039; WBPaper00065841
- spd-2 (Spindle-defective protein 2): enriched, WBPaper00044760; WBPaper00051039 | partial, WBPaper00045959
- top-2: WBPaper00050211 | enriched, WBPaper00044760; WBPaper00051039
- hrde-1: WBPaper00041238; WBPaper00055316; WBPaper00065028 | enriched, WBPaper00044760; WBPaper00051039
- let-60: WBPaper00042132; WBPaper00065908 | enriched, WBPaper00051039
- elac-2: WBPaper00006401 | enriched, WBPaper00051039; WBPaper00065841
- C16A11.4: enriched, WBPaper00044760; WBPaper00051039; WBPaper00061340; 1 more
- pcmd-1: WBPaper00027758 | enriched, WBPaper00044760; WBPaper00051039
- gtbp-1: enriched, WBPaper00044760; WBPaper00048644; WBPaper00051039; 1 more
- lin-36: enriched, WBPaper00044760; WBPaper00051039 | uncertain, WBPaper00003632
- ify-1: WBPaper00041419 | enriched, WBPaper00044760; WBPaper00051039; WBPaper00061340; 1 more
- chn-1 (E3 ubiquitin-protein ligase CHIP): WBPaper00006537 | enriched, WBPaper00051039
- gln-6: WBPaper00027758 | enriched, WBPaper00028451; WBPaper00044760; WBPaper00051039; 1 more
- spg-7: WBPaper00027758 | enriched, WBPaper00028451; WBPaper00051039
- F01D4.5: WBPaper00056718 | enriched, WBPaper00044760; WBPaper00051039
- cdk-12: WBPaper00044000 | enriched, WBPaper00044760; WBPaper00051039
- W03F9.2: WBPaper00041419 | enriched, WBPaper00051039
- tsp-12: WBPaper00050625 | enriched, WBPaper00051039
- mau-8 (Phosducin domain-containing protein): WBPaper00027195 | enriched, WBPaper00051039
- spn-4: WBPaper00027758; WBPaper00065569 | enriched, WBPaper00051039; WBPaper00061340; WBPaper00065841 | partial, WBPaper00040262
- rnp-8: WBPaper00033205 | enriched, WBPaper00044760; WBPaper00051039; WBPaper00061340
- cec-6: WBPaper00055193 | enriched, WBPaper00051039
- brd-1: WBPaper00055540 | enriched, WBPaper00044760; WBPaper00051039
- ppw-2: WBPaper00065028 | enriched, WBPaper00028451; WBPaper00051039; WBPaper00061340; 1 more
- set-5: WBPaper00054298 | enriched, WBPaper00044760; WBPaper00051039; WBPaper00061340; 1 more
- ash-2: WBPaper00036383 | enriched, WBPaper00051039; WBPaper00065841
- ima-2: WBPaper00004711; WBPaper00005484 | enriched, WBPaper00044760; WBPaper00051039; WBPaper00061340; 1 more
- asp-5: enriched, WBPaper00048644; WBPaper00065841
- C06A5.8: enriched, WBPaper00044760; WBPaper00051039 | partial, WBPaper00040262
- ife-1: WBPaper00004940 | enriched, WBPaper00051039; WBPaper00061651
- tbb-2: WBPaper00006305 | enriched, WBPaper00051039
- npp-1: enriched, WBPaper00044760; WBPaper00048644; WBPaper00051039; 1 more
- znfx-1: WBPaper00054525 | enriched, WBPaper00051039
- lin-8: WBPaper00026688 | enriched, WBPaper00051039
- hrpk-1: WBPaper00058673 | enriched, WBPaper00051039
- hmg-3: WBPaper00055013 | enriched, WBPaper00044760; WBPaper00051039; WBPaper00061340; 1 more
- mut-14: WBPaper00041208 | enriched, WBPaper00044760; WBPaper00051039
- dpl-1: WBPaper00004635 | enriched, WBPaper00051039
- klp-15: WBPaper00025098 | enriched, WBPaper00044760; WBPaper00051039; WBPaper00061340
- inx-22: WBPaper00033447 | enriched, WBPaper00051039
- ubc-9 (SUMO-conjugating enzyme UBC9): WBPaper00053749 | enriched, WBPaper00051039
- spd-5: enriched, WBPaper00028451; WBPaper00044760; WBPaper00051039; 1 more
- catp-6: WBPaper00053837 | enriched, WBPaper00051039
- ule-3: enriched, WBPaper00044760; WBPaper00048644
- vbh-1: WBPaper00031012; WBPaper00045379 | enriched, WBPaper00028451; WBPaper00051039
- glp-1: WBPaper00041419; WBPaper00002044; WBPaper00004886; 1 more | enriched, WBPaper00044760; WBPaper00051039; WBPaper00061340 | partial, WBPaper00002045; WBPaper00002884; WBPaper00003093; 1 more
- vit-5 (Vitellogenin-5): enriched, WBPaper00044760; WBPaper00048644; WBPaper00065841
- sup-17: WBPaper00050625 | enriched, WBPaper00044760; WBPaper00051039
- kup-1 (Protein kup-1): WBPaper00036050 | enriched, WBPaper00044760; WBPaper00051039
- deps-1: WBPaper00031477 | enriched, WBPaper00051039; WBPaper00061340
- alg-5: WBPaper00051404; WBPaper00065028 | enriched, WBPaper00051039; WBPaper00061340
- rde-2: WBPaper00041208 | enriched, WBPaper00051039
- zipt-7.1: WBPaper00054685 | enriched, WBPaper00051039; WBPaper00061340
- cpf-1: enriched, WBPaper00028451; WBPaper00044760; WBPaper00051039; 1 more
- mys-2: WBPaper00027758 | enriched, WBPaper00044760; WBPaper00051039
- cdc-25.4: WBPaper00040884 | enriched, WBPaper00044760
- set-25: WBPaper00054298; WBPaper00055784; WBPaper00064543 | enriched, WBPaper00051039
- egg-2: WBPaper00026987 | enriched, WBPaper00044760; WBPaper00051039; WBPaper00061340
- W05F2.3: WBPaper00027758; WBPaper00065569 | enriched, WBPaper00051039; WBPaper00061340
- mina-1: WBPaper00056165 | enriched, WBPaper00028451; WBPaper00051039 | partial, WBPaper00056165
- itr-1 (Inositol 1,4,5-trisphosphate receptor itr-1): WBPaper00003819
- smu-1: WBPaper00004764 | enriched, WBPaper00028451; WBPaper00051039
- lin-23 (F-box domain-containing protein;F-box/WD repeat-containing protein lin-23): WBPaper00004439; WBPaper00035573 | enriched, WBPaper00051039
- npp-11: WBPaper00041419 | enriched, WBPaper00028451; WBPaper00044760; WBPaper00051039
- ric-8 (Chaperone ric-8;Synembryn;Synembryn-A): WBPaper00004296 | enriched, WBPaper00051039
- C27C12.3: WBPaper00027758 | enriched, WBPaper00044760; WBPaper00051039
- cpg-2: enriched, WBPaper00028451; WBPaper00044760; WBPaper00051039; 3 more
- rnp-4: WBPaper00006367 | enriched, WBPaper00051039
- set-28: WBPaper00054298
- F18A1.7: WBPaper00027758 | enriched, WBPaper00044760; WBPaper00051039
- cpg-3: WBPaper00027758 | enriched, WBPaper00044760; WBPaper00051039
- F54D5.9: enriched, WBPaper00044760; WBPaper00051039; WBPaper00061340; 1 more
- ubc-6: enriched, WBPaper00051039 | partial, WBPaper00040262
- ets-4: WBPaper00049723
- ced-3 (Cell death protein 3 subunit p17): WBPaper00037717; WBPaper00050384 | enriched, WBPaper00044760; WBPaper00051039
- gyg-2: WBPaper00027758 | enriched, WBPaper00051039; WBPaper00061340
- prde-1: WBPaper00045062; WBPaper00053875 | enriched, WBPaper00044760; WBPaper00051039; WBPaper00061340
- gtsf-1: WBPaper00054528 | enriched, WBPaper00051039
- rde-3: WBPaper00041208 | enriched, WBPaper00044760; WBPaper00051039
- adr-2: WBPaper00005518 | enriched, WBPaper00051039
- hil-4: WBPaper00065569 | enriched, WBPaper00028451; WBPaper00044760; WBPaper00051039; 3 more
- cyn-4 (Peptidyl-prolyl cis-trans isomerase 4): WBPaper00024263 | enriched, WBPaper00028451; WBPaper00051039
- gpb-1: WBPaper00002525 | enriched, WBPaper00051039
- unc-101 (AP-1 complex subunit mu-1-I;MHD domain-containing protein): WBPaper00027758 | enriched, WBPaper00044760; WBPaper00051039
- set-9: WBPaper00054410; WBPaper00040568 | enriched, WBPaper00028451; WBPaper00044760; WBPaper00051039; 1 more
- snpc-4: WBPaper00045999 | enriched, WBPaper00044760; WBPaper00051039
- inx-14: WBPaper00033447; WBPaper00040155 | enriched, WBPaper00044760; WBPaper00051039; WBPaper00061340
